Organism: Xenopus laevis
Source: Gene Ontology annotations
Aspect: biological process
Evidence codes: IEA electronic annotation

Genes annotated directly (1):
- akap12.L (A-kinase anchoring protein 12 L homeolog): acts upstream of or within, IEA

GO term: cAMP/PKA signal transduction
An intracellular signaling cassette that starts with production of cyclic AMP (cAMP) by adenylate cyclase (either transmembrane or soluble), which activates protein kinase A, and ends with activation of downstream effectors such as the transcription factor CREB that further transmit the signal within the cell.
Identifier: GO:0141156
Synonyms: cAMP/PKA signaling cassette
Parent terms: is a intracellular signaling cassette
